Organism: Homo sapiens
Source: Harmonizome dataset TISSUES Text-mining Tissue Protein Expression Evidence Scores (part 2 of 2)
Set type: tissue
Association: protein-tissue associations from automated text-mining of biomedical literature
Measurement: association by text-mining

Genes, continued:
LYVE1, GAB1, NAB1, CCAR1, PNN, BCL2L13, CHST11, XRCC1, HDAC5, PAK5, MAX, MACC1, UTRN, SLAMF6, SERTAD3, CANT1, HGD, CADPS2, CUTA, MOSPD1, HTR1E, CAPN5, CES1P1, TMED2, GPR162,
AFAP1L1, GBP2, MCOLN3, DSE, S100A11, LYRM1, GRP, FGG, ADAMTSL1, STX18, ZNF516, NTRK1, HNRNPA2B1, JAM3, MAP3K2, HAMP, TLK1, FBLN1, DESI2, CD53, HAT1, UFM1, UBE3A, HMMR, PTGR3,
ACSL1, SPAG11A, CFDP1, ARID5B, ARHGEF2, OR10R2, SEPTIN2, HOXC11, ORC3, KCNMB4, PRMT1, GMPR2, P2RY12, RCCD1, GPC5, CDKN2C, KMT5B, PI4KB, SLC52A2, MYBPH, LAMP1, ZDHHC13, MAGOH, TENM1, GLMN,
RPS6KA1, NOL9, LAYN, PRTG, POLR1A, PLET1, EYA3, PDLIM5, GPR78, DEGS1, EMILIN1, EIF4H, SRF, DAZAP2, PTBP1, LIG4, LIMD1, ADRM1, STAU1, TCHP, CLDN18, TNNT3, ISM2, PKLR, PLCD1,
NME6, SPAG11B, ARSG, MAGOHB, EPB41L1, PIAS2, SYT7, ATP1B4, SOS2, TAOK1, FAAH, EXOSC8, MAGEB18, SPAG1, SDC4, ARMC10, NKX6-2, CPXM1, ZYX, STT3A, SERPINA2, TRAF5, AMTN, RIC8B, NEK3,
IL15, CCDC34, RCN3, SH2D4B, CST11, PHLDA1, PCNP, ABCB5, UTS2R, COL6A2, HNRNPD, RPL21, TCF12, PRKACA, SCYL1, NKX2-6, PEX14, CNNM1, SLC5A5, LRRN3, ADAMTS20, MAGEA10, FBLL1, EFNA5, MRPS7,
SCN3B, KCTD11, HOXA11, GPHA2, CLCN4, ZNF629, ZNF763, ZNF501, GNG12, RINL, CRELD1, KRT36, VEGFD, TWF1, ZNF569, STEAP1, MBOAT2, HNRNPL, CROT, TDP2, NMBR, ANGPTL1, UTS2, KMT5C, PSMD11,
GLUL, CASP6, ITGA1, GRM8, TNFSF12, XPC, NME3, AARS1, NME4, POLR2A, STK24, S100A1, KRT6B, EMCN, CD55, UFD1, PCDH7, TFAP2B, CCT5, IMMT, ZIC5, GABRA6, MYRF, ZNF44, TSPAN9,
TFDP3, RGCC, RASIP1, CPZ, ADK, AAAS, GPR22, CYP20A1, ARHGAP27, TOPORS, CD109, CRELD2, RPL31, GDF1, TMPRSS15, ATP2A2, HOOK2, KLK4, CPE, CDH18, NR4A1, TMTC1, SUN3, EEF1A1, GTF2F1,
CYC1, SELENBP1, ADD1, CSPG4, XAB2, HSCB, KIF1B, NAT9, PDZK1IP1, CTDSP2, EIF3M, FYRD1, GRIA4, CAST, C1QTNF3, PAPPA2, HARS1, EEF2, ZNF436, PLP2, BCL6B, CROCC, TLR3, NALF2, GRN,
DYNLT1, LIMA1, ITGA8, AFF3, EVI5, LPXN, WNT2, MRC1, PRC1, MICA, ERVW-1, RHOA, EGLN3, U2AF2, CELA2A, PGAM5, CARM1, BNIP3, TMOD4, OR10X1, PYGO2, SULT1A3, SYF2, NFATC3, BSX,
REST, SPAST, ELAVL4, NPSR1, TRAPPC2, GRIK4, RASSF1, CDC5L, MIR22, DES, USH1G, SUOX, FBXO42, MMEL1, PIAS3, TAF15, TNFRSF4, DNAJC16, CXCL17, DHODH, KCNA3, ATP5PB, ANGPTL2, MYOC, ZEB1,
DDO, BRMS1, GGA1, VIPR2, BCOR, PYGB, PYGL, BRMS1L, UBAP2L, EI24, COG5, FZD7, MIR183, DEFB103A, COL14A1, FZD2, PYGM, TTC39A, DNAJC6, MIR190A, SLC4A4, PAM, STYX, MOSPD2, MAPK1IP1L,
APOC1, AHCY, GJA3, ELK1, METTL13, FZR1, ST13, CES1, AQP3, TXN2, ROBO2, SULT2B1, CPEB1, SET, ALG12, CIRBP, LHX6, HIVEP1, CTSH, SIK3, WARS1, ETV5, NACC1, HS6ST2, FCGR3A,
SWAP70, GLO1, ENTPD1, GPR85, GCNT4, ELAVL2, TRIB1, LIN9, BDKRB1, MOCS2, HDAC11, DCUN1D1, KCNIP4, BAG5, KDM4B, LPA, GLYCTK, RPH3A, SFMBT1, NLRP7, KRT17, PTPRN, BCLAF1, APOL3, KHSRP,
FZD4, MYCL, TMEM14A, TAF12, CD36, CHST3, UNCX, SMTNL1, TRANK1, EPB41, RHOF, AKAP11, VPREB1, DEFB103B, COL19A1, ESD, LRATD2, H3C7, H3C8, H3C4, H3C12, H3C11, CUL7, H3C2, MMP15,
MIS18BP1, MMS19, LRIG1, DTNBP1, GIMAP2, BRCA2, EBP, INHBB, PDZRN3, ATXN2, SETBP1, SLC28A2, SMARCA5, TNNC1, CELF1, CPEB4, BRD3, PIF1, MATR3, CT45A1, KLK8, PIK3CA, YEATS4, TOM1, CYP4F22,
SERPIND1, FES, THRB, GFRA1, LDHA, GLDN, ASPH, PCYT1A, GALNT7, VAV1, VPS11, GPC1, NAA50, NUMBL, ATRX, SERBP1, PTPRQ, WDR77, DCAF13, LATS2, TSPAN2, IFNA2, SIAH1, CHKB, ADAR,
SVIL, POU5F1, SSX3, PACS1, CYP2C8, DLK2, RFLNA, SMC1A, DAPK2, ATP6V1C1, SOX4, SORT1, TAT, TNFSF9, LNX2, XRCC3, EGFL8, TNIK, SPART, CDK19, XPO1, BIRC6, PSG6, NIPBL, AGFG2,
SDHAF2, CRYZ, PITPNM1, TCTA, DCAF7, TMEM26, CUX1, KRT15, TM4SF20, HNRNPA3, RARA, PITX3, KRT10, HCK, ANO6, GCNT1, TUB, RBM47, WAS, TMEM37, NSMCE2, TAPBP, ENDOU, SAA1, PENK,
CTSZ, SLC29A3, ADRA2C, HLA-DPB1, ATP5PD, ABCD3, BCAN, DMRTA1, BLOC1S1, STK26, MAP1B, IL10RA, RSPO3, GCNT2, RCVRN, HOXC13, H3C6, PARG, EIF4B, C1S, ATRAID, PIR, DPY30, EIF4A1, CYP27A1,
TPM2, RPL30, AFG2A, OGT, LIMK1, UBASH3B, MED29, MLC1, CHGB, BTG2, ZBTB18, ERMN, PQBP1, MUC15, DDX39A, TMT1A, LSM1, ZSCAN4, PCSK6, RACK1, HHIP, CAPG, ECE2, LMX1B, CACNA2D3,
DNAJB6, PRPS2, MYL5, ELN, CAP1, SGCG, ART3, ATE1, H3C3, DPYSL4, H3C10, UPF3B, SLC10A1, SLC7A5, ADAMTS17, CYSLTR2, CMAS, HSD17B6, TNFRSF25, PIEZO1, HS1BP3, RAB3GAP1, MMP28, DR1, KCTD12,
SERTAD1, CUL2, ZEB2, UBR5, MIR186, SLC35B2, H3C1, CEL, WDR72, MAEL, IRS4, ADIPOQ, PUM2, PANX2, MAU2, EDAR, BAGE3, NME8, VEZT, NCR1, PPIF, CBX2, CDK14, ARSB, MIR15B,
TSHZ1, RNF11, INTS11, ELOC, PUM1, MYO1H, ACR, TMX1, EIF3F, COQ7, ZNF239, ZNF233, AGK, BCL2A1, MIR223, HDGF, LIX1, TAGLN, AP1M2, C11orf58, SERPINA9, IVL, DERL1, MYOT, PDE4C,
MSI2, SERPINB6, FIS1, DDX1, CAMKV, FKBP2, SEPTIN4, PMAIP1, CRYAB, PARVA, CAPN7, DUX4L4, DUX4L9, MTERF1, RAB9A, WIPI1, CCNA2, PDE8A, PRR16, AHSA1, SLC34A2, RLN2, UBQLN2, DDR1, MIR21,
STX7, MIR19A, FGF22, COL6A4P1, SMARCAL1, KCNU1, SCAND1, LTBP4, AP2M1, SESN3, MELK, COQ2, TMEM176B, CTNNA3, HSD3B2, GATA3, P2RY6, KIF13B, NCBP1, GLRX5, ID4, TNFAIP2, ZFX, UNC119, HYOU1,
PRF1, CKAP5, PDSS2, ARHGAP6, SGPL1, SFTPA1, CTRL, SAP30BP, ELOVL2, BICD1, HOXB5, GALC, TP73, STX3, ITGAE, PYY, CORIN, DAG1, BRAF, CPLX3, GCH1, DNASE2, TRPM6, MCM7, NCAPG,
SPINT1, BDKRB2, ADARB1, HTR3A, UBR1, SPRY3, SPAG5, EIF3K, REEP5, PLPBP, PRKAB1, KANK1, YWHAB, CTNNAL1, PLAGL1, IL17B, RHPN1, RNF112, PON1, LONP1, CAPN6, RPS6, SMG1, FAF1, EPAS1,
CTNNA2, AKR1C1, KLHL25, PHF8, RENBP, TRAP1, HTRA2, KIN, NCF1C, DNMT3A, RNLS, GNB3, DMRT2, URB2, FANCB, SRCAP, COL7A1, GPC6, SULF2, SSTR2, TRAF3IP2, TNRC6A, MID1, CEACAM8, FADS2,
FNDC3B, SASH1, PHF1, NEK4, CETN1, C1orf167, GAS1, TST, CFLAR, USP5, MZF1, DACT3, CD81, POLR1D, MUS81, IPO9, SLC29A2, ATCAY, FBXO9, HDAC8, ERC1, RNF34, NUAK2, DUS2, BCR,
MOSPD3, RCOR1, BCL11B, PLAC8, HOXD9, CITED1, RPS10, CCKAR, SCN3A, BMAL1, RASSF6, USF2, ERC2, ORAI1, NCF1, APBA3, DNAJA1, GPS2, ATP5MC3, SQLE, SV2C, CCT3, HMBS, PAF1, PLCE1,
TNK1, FXR2, APBB2, RALBP1, DEFB4A, VPS13D, PSMC5, SLCO4A1, ESPN, MYH15, KAT5, ISM1, RALGAPA1, DUSP6, BIN3, UNC45A, SMOC1, MYL2, PHF3, RGS18, PTGR1, PLEKHA3, AQP4, EXOC6B, SSTR3,
MIRLET7E, CYP2J2, EML1, KCNJ13, APOA1, SSR2, B4GALNT1, CCK, BIRC3, NEFH, KDM3A, GABBR1, POU6F2, SLCO1C1, SOD3, EIF5B, CUL4B, ADRA1D, GIMAP8, PFDN4, SMARCE1, OFD1, FSTL1, TPP2, HFM1,
LGALS3BP, SLC22A8, SARNP, CARMIL1, GPD1L, FABP6, OSBPL6, CAPZA1, TNIP1, KIF1A, VPS33B, FER, PLCB3, DCTN2, CSN2, MTX2, LRP4, HYAL2, MFAP4, BIN1, CCR4, WIPF3, SRSF2, MKX, MYH1,
MMP20, GSS, AP3M2, IL17RE, DNASE1L3, YIPF1, NCAPD2, NUCB1, RAB24, ABHD6, PDLIM1, DAAM1, OLIG2, ABCB6, SDCCAG8, MLN, MIR187, RPS9, GPR148, RELCH, CRMP1, RPL32, ADAMTS16, RBSN, NCDN,
HHLA1, MRO, CBX3, IGF2-AS, CDC37, LRR1, CIDEC, KAT8, P4HTM, GPER1, PLA2G7, KIF17, GPC4, CRADD, MARCHF7, KLK15, UGDH, CAPN2, UCN2, IFNA8, SLC11A2, CHST15, OBSL1, CBFB, ITPR3,
MBD4, BTG3, ABCG1, FAF2, COQ9, ULBP2, ITM2B, ADRA1A, CNN2, CYP17A1, YAP1, IL17RD, PYROXD2, CLIC4, ACP2, DPP7, CAMK1, LIN7C, MAB21L1, PNMA1, DYNLRB1, MYH7, COA8, FGB, CTSF,
COL27A1, SMCP, BHLHE40, TRIP6, DGAT2L6, RBPMS, DDX24, PIK3CB, NLRP12, NUDT3, ELOVL3, BCAR1, SEPTIN1, DYNC2I2, IRF3, PTGES2, PANX1, ANXA8, RPL11, SLC12A3, UBE2V2, PNPLA3, GALNT12, EEF1B2, TNKS2,
RARB, ACSM2A, AKAP8L, SLC45A2, TRPA1, EVX1, RXRG, ANTXR1, DCTD, UXS1, PDCL3, IMPDH1, GYPA, CHST10, DNMT1, DIS3L2, MIA3, RHEB, PEG3, RTKN, CAVIN1, WNT6, ENPP2, FZD3, RNASE2,
RNF7, CMKLR1, TINAG, ST7, LIN52, APOA5, SERF1A, SERF1B, TAC3, ASNS, AOC3, NYX, RPL7, DNM3, TRIM15, TRIM10, CAV2, FGA, FMN1, MRPL58, SMPD2, NSDHL, CRK, LIN37, ELK3,
RAP2A, PACSIN1, MAP4K3, HS3ST1, REEP1, MOGS, CYP1A1, TUBB2B, GPLD1, ETFDH, HIP1R, CBX5, ALDH4A1, FBXW2, BET1, KLF8, SYCN, MAF1, HSPA5, SLC35D1, MIPEP, TRPV2, SELENOO, GPRASP3, LRP10,
ABCB4, EEF1D, SNN, ZSCAN10, TJP1, ARPC5, SCUBE1, FIP1L1, CEP104, RERE, PTPRR, DNAJC22, SLITRK1, ANG, APOL2, RAB38, MEX3C, DAPK1, DOCK8, RAD50, HSP90AB1, IQUB, DOK2, ATP5PO, TOP2A,
GALR1, RIMS3, SRGAP2, FOXP1, GML, NIPA1, TOP3A, MCC, MAP2K7, ZNF331, NDUFS3, ZNF410, TSFM, LIN54, MYB, KLF2, RAMP3, BEST3, IGHV1-2, PRDX1, SESN1, TRIM63, HS6ST1, TGOLN2, PDE11A,
BIN2, NDUFB9, TIPIN, YES1, MTSS1, AURKAIP1, LTBR, TOP2B, TTC21B, CLDN11, FKBP4, CDAN1, GAGE1, TCTN3, SMARCA2, TNNT1, ATOH8, CDH7, ENAH, UPP1, NCOR2, DPT, CA13, HNRNPK, ZP2,
ACAA1, PLK4, LIMK2, PAPOLB, LPP, NFE2L3, STOM, ARSH, PTPRZ1, RIMS4, IRX6, GABARAPL1, NPFFR2, CILP2, SGK1, EIF5A, SNTG1, ACOX1, APOBEC3B, ENO3, WDR19, RIPK3, CLIP1, DIABLO, MCF2,
SPCS3, PLA2G6, ELOB, CSRP2, DNASE1, FMN2, AURKA, RAB4A, RPS19, BCL10, ZKSCAN7, DYRK1A, MTM1, BAZ2A, CDH19, SPON2, PDCL2, CCDC8, RTP3, ZDHHC17, TRUB1, ZNF28, GGA3, QRFPR, CNGA1,
HMGA1, CTHRC1, ASAH1, PPP2R3A, DMBT1, EIF5, ERG, SIGLEC10, RARRES2, PIGB, FGFBP1, ANO2, NOTO, CDC6, SYT3, COX4I1, OXCT2, C5, CLDN3, KARS1, SMC3, PARK7, ULBP1, IRAG2, FKBP1A,
XRCC4, GPR139, NDE1, ATP5F1A, SLC22A5, ARHGAP4, DNASE1L1, RBP3, PCLO, RAP2B, HHIPL1, PLCG1, RAB1B, PLEKHN1, FXR1, MIR197, ADAMTS7, IRX3, ECSIT, ANKK1, VAMP3, DUS4L, RFC1, SULT1A2, PPARGC1B,
FKBP1C, SRGAP3, SOHLH1, DISP1, KCNA1, SIRT3, SGCB, MAGEC1, OPCML, SGCE, GNL3, UQCC1, MAGEA4, UBAP1, JARID2, L1CAM, TNNI3, SON, DFFB, TRIP11, IGSF6, FFAR3, NTPCR, HEYL, MTMR4,
WDHD1, ASIC1, TDG, GLS, GSAP, HELB, CACYBP, PNPLA2, DARS1, PLEK, MTRR, SLC17A9, CNN1, VSTM2B, PRKCD, RHOBTB2, PLEKHG3, ZC3H12A, CLDN4, GOLGB1, TBXAS1, PKMYT1, ADGRE1, CD72, CBX4,
LIPM, LEPROTL1, ATG4B, FAM131C, UNC5A, MC1R, TCTN1, GABRD, HMGN2, SLC35E2B, PLEKHF1, TCTN2, BTG1, ANXA4, ARF1, BIRC2, KDM4C, SELENOW, FREM1, TCF21, SYTL4, SRSF3, DENND2B, NEK1, PIM3,
CDC14B, HPCAL1, OXCT1, NBPF10, CSNK2B, RRM1, PIAS4, GOLM1, AICDA, PAK1IP1, DCTN1, BLOC1S6, MXD4, SEMA3F, NR2E1, APLF, APC2, ASGR2, SEC23IP, MKRN1, RNF115, NTRK2, DNAAF10, POPDC1, ANKRD23,
CDK10, EED, GABPA, RNASE3, PRKG1, MIR96, CECR2, DIO2, ASGR1, WNT8B, RBMS2, GDF3, HDAC2, IGF2BP1, OXTR, PLS3, PCBP2, MANF, RFC2, PLP1, TBX20, PIAS1, MAN1B1, MAGEA1, RAD21,
CCL16, RUBCN, BAALC, GJC2, CIZ1, MKKS, ADGRG6, CLTA, CASP10, NR2F6, KRT6A, PLAAT1, HERC2, VIPR1, MOCS1, YME1L1, SAG, ZMYND10, EGLN2, SCRT1, SLC1A5, RPS7, FUBP1, RAB27B, SPDEF,
SMN2, CDSN, MYH7B, WASH7P, BRD7, SYNJ1, MKNK1, CYS1, WASHC1, ING5, HOXA5, AFM, ZFP36L1, LCMT2, GTF2H4, COX4I2, AANAT, APCDD1, CTNND1, WASH6P, KPNA2, UTP3, DTX4, GORASP2, TRNAU1AP,
FECH, FLRT2, CD93, ADAMTSL2, CTAG2, C4BPA, ANAPC11, RPLP2, CDK5RAP3, ALPK3, RLN1, TOR1A, E4F1, DSTN, AMBP, GLIS1, RHOV, TRIM9, IFT172, ZBTB25, GNE, ADCYAP1R1, PEX19, TNFRSF13B, FCGR2B,
DGKB, CXCR6, CNOT1, KRT31, RPL35A, SDHC, USP18, CISD1, NEO1, SOX21, RNF40, SCN8A, ACP6, NTM, C1orf174, HSD17B1P1, NPHP3, IL6ST, LMCD1, CDA, AKAP5, NPAS4, KCNA4, P2RY14, UNC5C,
GH2, SEL1L, NEFM, NPBWR2, FEZF1, FRAS1, PASD1, KHK, SERPINA7, ADAMTS10, SLC6A20, VAPA, ATAD3A, SSTR1, RPA1, ZP3, SREBF2, PALD1, PRKAB2, NEK10, CNTN3, TRIM22, PPP1R13B, MIR10B, HOXB3,
STAP2, ACACA, ZNF71, ARRB2, RFXANK, KLF6, DEK, DSCR8, NUB1, DDN, NMT2, ROM1, XPA, ADAMTS18, DKKL1, HOXC10, PPARGC1A, SRD5A1, GPX3, MEA1, BTRC, ADH4, MLPH, DUOX2, TUBB,
GABRB3, SLC44A1, GPR35, FHIT, DUOX1, COL4A3, SPATA21, IRF4, PATZ1, SLC16A4, RBBP8, ADAM28, NGDN, SPIN4, CENPL, RPAP3, MSI1, NR2E3, CRCP, AADACL3, ARHGDIB, FXYD6, OGG1, CDIP1, SDR9C7,
HMX2, ZNF446, KRT13, HLA-A, DHPS, PJA1, BLNK, DAP3, TTBK2, CTNS, ATP7A, RPS24, MIEN1, SULF1, CCNH, DSC2, SATB1, VLDLR, AP4E1, ABCC2, SLC12A1, PIGR, PRKCA, MAOA, SELENOS,
ACAT1, CBLN3, PLLP, RPN2, SCNN1D, SPTBN1, UNC5B, TBL3, EP400, HEATR6, HOXC4, DPAGT1, USP2, CPLX2, SDHA, BRI3BP, CHD1L, MYH4, MEFV, OVGP1, SLC16A3, SLC39A8, SEMA6B, TLX3, TMEM245,
SBF1, NUTF2, PDCD4, MAP9, FGD6, RND1, IGHA1, HES6, ST8SIA6, RHO, SCRT2, PHC1, BAG4, ZFP36, SPEN, LHX8, TRAPPC10, PPP2R5B, GPR132, DNPEP, ANKRD37, ZNF461, MYH14, SLC13A5, LCP2,
MAP2K6, GLRA2, CAPN9, PBX2, MGMT, CDC14A, HOXD1, SGSH, ARSI, HRK, DOCK4, UQCRC1, HIF3A, CMYA5, SNAP23, HYAL1, GJB3, TYMP, MAN1A1, LIG1, GMFB, CTXN2, TUBE1, DCLK3, NRM,
SCN9A, MLKL, CSTB, MMP19, KCNAB2, GBP4, UBR4, EP300, CDX1, ARL13B, CATSPER4, SGCZ, HLA-G, RPS12, TIGAR, PLEKHM3, FGL1, PCDH19, PTP4A1, GAMT, AFG3L2, NUAK1, DIAPH1, STAB2, GYPC,
UCHL5, SFTPC, NAV1, FAIM2, PRNP, RNF20, RO60, CCL3L1, KIF20A, HDLBP, SURF1, ADH1B, MAP3K7CL, FGF12, TGIF2, CHMP1A, CMTM6, DPPA5, HEXD, CCT6A, LGI1, NSUN2, RABGAP1, WDR35, PRMT5,
THOP1, EFNA1, POLR2G, HPS6, NHP2, HOXD3, PKD2, CYP26C1, KLHL17, CRTAM, AGO1, ELMO1, IL12RB2, LEPROT, PTGER2, KIF3B, RPL5, HMGB2, ZPR1, DENR, ELL, TACSTD2, EVL, ATP6V0C, HK1,
IMPACT, BLK, DOT1L, TOPBP1, MXD3, TUSC3, PI3, CTRC, STARD4, POLM, OSTC, AP4S1, CLGN, CSHL1, TBCC, CLEC5A, RBM14, UGT8, ZNF536, FGF11, CGA, HOXB6, PLEKHG2, DHCR24, SLC1A6,
HSD3B1, SI, ENTPD2, M6PR, SHISA2, P2RY11, PPAN-P2RY11, HCAR1, POU5F1B, RHOJ, SELENON, FAIM, DEFA4, TACC3, DPM1, SLC14A1, NPY1R, KERA, BIRC7, DCPS, CBLN4, ELOVL6, NT5C1A, PIWIL4, KLF5,
MIR217, TWNK, WDFY3, NID2, CCT2, MIR148B, ADCY8, NSD2, SLC4A2, NRG1, ZNF350, COL16A1, LIPE, IGLV2-14, DDX20, RACGAP1, PRSS58, HINFP, CCNF, TSPAN5, SLC6A2, RPL29, NVL, KCNMB1, TSN,
LDB1, ACTN1, WDR11, FAU, PTX3, TTL, MSH2, ACAA2, CEP57, ATG16L1, HES3, CHSY3, ATP2B3, PC, TPM4, SLC25A40, AIMP1, SCO1, CACNA1B, MYCBP, GRK4, MAN2B1, TRIM26, REV1, WTIP,
GSR, CCNA1, OPN5, GRHL1, PCNT, DYNC1H1, FOXS1, SYN3, ARNT, PTP4A2, FKBP5, LMNB1, RUVBL2, HOXC12, USP9X, ACLY, TUBG1, SLC75A1, SLC39A5, SOX13, SPI1, MARS2, GRK6, DRGX, CYP4B1,
TRAF4, DGKQ, SLC38A5, ALDOA, GRM4, ATG4C, SLC22A3, ACTN2, GRB7, PFAS, AKR1C3, TBP, DRD2, ASCL1, CD3E, PPAT, CAV3, PRG2, MYH10, SLURP1, RGS19, LAP3, CFAP20, ADORA3, RYK,
TXNDC9, ZNHIT2, CD83, MAP3K20, NCOA6, NEU2, NCF2, SMOC2, GNAL, GZMM, TTPA, ACP1, NSF, ANXA3, SLC7A8, RALB, RARRES1, FDXR, CCRL2, APOD, SSBP3, NAPEPLD, SYTL5, SNW1, ENOX1,
ZFAT, CDK2AP1, SLC4A7, DDX60, DPYSL2, TFR2, CLIC1, LGR6, ARVCF, CAPN1, NELL2, TLL1, RPLP0, HRH4, LZTS1, PSMB4, TAAR8, HSF4, CACNA1C, RAB5C, CRYBB2, GHRHR, SLBP, FDX1, ADORA2A,
SEC13, KCNJ8, PRODH, MCM2, IGLJ3, BCL2L2, MON1A, HUS1, NELFCD, PLK3, MED21, SERPINA5, SLC46A1, CSRP1, MT3, SLC34A1, TSPAN8, REG1B, SPON1, HSPB8, CIB1, SNRNP40, ANKRD28, LINC00207, RAB5A,
GLIS3, CLTC, ANK1, RPS18P12, ST18, RRM2, PCDH20, PIN4, IKBKE, IKBKG, OSTF1, KAT7, HTT, RTN3, EPGN, MAGEA3, PDZD2, FLNC, SACK1H, CXCL16, RCL1, DOCK7, ATP5IF1, RPS18, CYP26A1,
NUDT9, CLDN6, NCOA3, MBTPS2, RBBP4, OXA1L, ATOH1, HEMK1, CREG1, HLA-DRB1, STK11, PCSK2, CNOT3, MKS1, GRHL2, RELN, HTR1A, KCNK2, IRAK4, CBLN2, CEACAM6, HOXA9, MYO6, TRADD, ECE1,
FEZF2, GIT2, TINF2, AVIL, IGHG1, DISC1, C1QB, ATP6V0A4, NFE2, SART3, NKX2-3, CD300LF, NPFFR1, STX2, PPP3R1, TESMIN, ART1, NASP, WSB1, NOB1, LRRC25, TRIM27, GATA2, DKC1, ADAMTS15,
PTOV1, GABRG2, CD276, SYVN1, BEND3, VPS35, UCHL1, COL4A6, ZNF79, NHLH2, PCSK7, DFFA, NAA10, ALDH7A1, PANK2, CRYAA, PLXNB1, MEF2D, RECQL5, ARSA, RSPO1, HSPA8, PMF1, POLK, FOXA3,
BCAP29, PKP1, LORICRIN, NR2C2, CCAR2, DCLK1, C9orf72, TIMM13, CHST2, HMGCS1, PDGFA, SELE, HESX1, SLC25A3, PTMS, RD3, CSNK2A1, CETN2, NDUFA5, PPP1CC, MIR27B, CHD3, NFE2L1, ZBTB16, PPBP,
RIPK2, C1R, CCNC, RER1, BCAR3, LHX4, SBNO2, BOK, HOXA4, KHDRBS1, TENT4A, FXN, ERCC3, RORA, CARS1, RGS16, SUFU, PHACTR4, IFNA21, CSH1, PCDH11Y, ITGB5, NONO, NOMO1, CALU,
TPPP, IFNE, MYO10, H2AC6, CLK1, SMYD3, MYO1C, ADSL, UPF1, MLANA, SFN, RANGAP1, CPB2, ACP4, TFAP2E, INF2, ENC1, MTA1, HCRTR1, SPAM1, GRPR, MPL, LRRK1, CCL22, FOXG1,
NFKB1, YIPF2, HOXB13, ATF5, YARS1, GNA12, H2AC20, DRD3, TRDN, MLLT11, H2AC18, H2AC19, TRIM21, ADCY9, IL32, ABRA, KEAP1, PRAMEF12, IL1R2, SCGB2A1, SSTR4, RNF146, NDRG1, MAP3K1, ARHGEF9,
PLXNA2, SLC3A2, MBD2, STMN1, PCDH11X, STAT5A, TAF1, RDH10, RGS7, NAALADL1, ODAM, MCPH1, ASPM, PITPNB, DOC2A, SELENOM, PLAG1, SUPT6H, MTX3, COL15A1, CSH2, ST14, GDAP1, SACS, ST8SIA2,
FGF5, CD200, CLPB, PIK3CG, THNSL2, CAMKK2, PIP, S1PR1, IDH3G, LY86, ACTA2, BLVRA, EPHA6, OCRL, HSPH1, SCIN, CMPK2, IFNA17, CTSV, FXYD5, UBE2S, CCT4, LAMA1, HMCES, CTSO,
LHX1, MIRLET7D, MIR221, SLC5A3, PEX6, KLF3, AP4M1, HNRNPDL, CBR1, ST3GAL5, PPAN, HPSE2, CA8, NKX2-1, COPS5, CYP1B1, VEZF1, SELP, IL3RA, PRKACB, POMP, SRI, MINK1, ACACB, CERT1,
MYL3, NDST3, ADIPOR2, KLF15, SF3B2, SLC8A2, PTPN1, LHX3, EPHA8, MAP2K4, CYTIP, NR1D2, PMS2, HMX1, HTR2B, SLC10A2, CRYGD, TP53INP1, DCLRE1C, PROK1, MYBBP1A, AKAP13, CPA6, ARR3, GCSH,
EHD1, MED13L, TRPC7, NRCAM, HTATIP2, CCN5, OIT3, PPP1R3C, VKORC1L1, PHPT1, EFNA4, TUBGCP4, PLEKHG5, SUB1, AP4B1, CA4, NKX2-2, DOK1, ADCY6, ITSN1, ZBTB2, CSNK1E, RIPK1, NTF4, SEMA7A,
SPINK1, TNFRSF13C, BARX2, B3GAT2, CHIT1, ADCYAP1, ABCC1, IDH3A, PTPRE, COMT, ZNF135, NUFIP1, BMF, NEUROD4, EIF2AK2, TPO, TFAP2C, GALP, EN2, RAPH1, SP110, POLH, SULT1A4, IRAK2, MFAP5,
ZCCHC7, NAV2, MERTK, CUL4A, PSG1, CRY1, ZBTB40, CD164, ZNF224, ONECUT3, CR2, ENOX2, CD151, MTCH2, SAR1A, CDH13, ALOX5AP, DCANP1, TXNRD2, PISD, DAZL, BANF1, KCNJ2, OR5K2

Gene list: bone
The hard form of connective tissue that constitutes the majority of the skeleton of most vertebrates; it consists of an organic component (the cells and matrix) and an inorganic, or mineral, component; the matrix contains a framework of collagenous fibers and is impregnated with the mineral component, chiefly calcium phosphate (85 per cent) and calcium carbonate (10 per cent), which imparts the quality of rigidity to bone. (BRENDA Tissue and Enzyme Source Ontology, BTO_0000140)
